Organism: Mus musculus
Source: miEAA, NPInter mature

microRNAs (32):
- mmu-miR-153-3p
- mmu-miR-154-5p
- mmu-miR-363-3p
- mmu-miR-196a-5p
- mmu-miR-142a-3p
- mmu-miR-6369
- mmu-miR-186-5p
- mmu-miR-449a-5p
- mmu-miR-448-3p
- mmu-miR-34b-5p
- mmu-miR-361-5p
- mmu-miR-183-5p
- mmu-miR-326-3p
- mmu-miR-1193-3p
- mmu-miR-196b-5p
- mmu-miR-367-3p
- mmu-miR-340-5p
- mmu-miR-449b
- mmu-miR-92a-3p
- mmu-miR-370-3p
- mmu-miR-33-5p
- mmu-miR-7b-5p
- mmu-miR-34c-5p
- mmu-miR-25-3p
- mmu-miR-490-3p
- mmu-miR-379-5p
- mmu-miR-330-5p
- mmu-miR-488-3p
- mmu-miR-32-5p
- mmu-miR-449c-5p
- mmu-miR-7a-5p
- mmu-miR-92b-3p

microRNA set: NONMMUG026948
